# chemoattractant activity

Organism: Homo sapiens
Source: Harmonizome dataset GO Molecular Function Annotations 2025
Set type: molecular function
Association: gene-molecular function associations from curated gene annotations
Measurement: association by literature curation

Providing the environmental signal that initiates the directed movement of a motile cell or organism towards a higher concentration of that signal. (Gene Ontology, GO_0042056)

Genes (37):
CX3CL1, FGF10, DEFB104A, FGF13, DEFB110, APP, HMGB1, VEGFA, SCG2, FGF7, COLEC10, CCL15, CCL3, DEFB114, DEFB130B, NTF3, CCL16, DEFB4A, CXCL10, SOS1, PGF, HMGB2, VEGFD, LGALS3, S100A9,
CCL5, GPNMB, DEFB130A, DEFB109B, BMP4, GDNF, S100A4, PDGFB, DEFB103A, VEGFC, VEGFB, CCL2

Link: http://amigo.geneontology.org/amigo/term/GO:0042056
